atrial septum primum morphogenesis
Gallus gallus, Gene Ontology annotations

The process in which anatomical structure of an atrial septum primum is generated and organized.

Identifier: GO:0003289
Parent terms: is a atrial septum morphogenesis; part of septum primum development
Aspect: biological process
Evidence codes: IEA electronic annotation; ISA sequence alignment

Genes annotated directly (4):
- A0A8V0XY91: involved in, IEA
- ATVR1 (serine/threonine-protein kinase receptor): involved in, IEA; ISA PMID:10885742
- GATA4 (GATA binding protein 4): involved in, IEA
- TGFB2 (transforming growth factor beta 2): involved in, IEA
